MYBBP1A (MYB binding protein 1a)
Homo sapiens, ChIP-Atlas target genes

Method: ChIP-seq peaks within 5 kb of the transcription start site, averaged over public experiments; at most 1,000 genes are listed

Genes ranked by mean peak score (1000):
FEM1A, CHMP4B, CLPB, BOD1, RAG2, IFTAP, GTF2H4, UCKL1, GSPT1, CALCOCO1, CCDC124, IFRD2, AP2S1, FBXL19, ING4, UNK, H3-3B, FBXW11, PEMT, VCPIP1, C8orf44-SGK3, MMACHC, CCDC163, DDX23, TCEA2,
WDPCP, MDH1, ST3GAL2, SCNM1, LYSMD1, CAPN15, UFD1, CDC45, TSNAXIP1, RANBP10, PAFAH2, PPP1R12B, VPS50, HEPACAM2, INTS9, HMBOX1, ZNF444, PHF12, CDK5RAP2, SLC39A1, CRTC2, NUDCD1, CTDP1, C1orf159, TFPT,
PRPF31, NPRL2, CYB561D2, HIKESHI, LARS1, BANP, PRCC, PHB1, SLMAP, WDR46, PFDN6, TMEM115, RPL32, MRPL24, UQCC4, AHCYL2, PANK4, HES5, C19orf67, ZNF225, VIPAS39, AHSA1, GPR137, SUCLG1, RBL1,
CALR3, C19orf44, ZNF133, RPIA, CDK8, NR1H3, ACP2, TMTC3, CEP290, ZSCAN5A, PNKD, AAMP, ZFYVE1, BTRC, TMEM101, PRR14, INVS, ERP44, PPRC1, ZSCAN22, ORMDL3, RNF121, LOC100133315, CCDC90B, STMN3,
RTEL1, CHPF2, ABCF2, AURKAIP1, SIRT2, NFKBIB, ADO, SMARCAL1, SLC39A9, ERH, SLX4IP, MKKS, SCYL3, PHF23, GABARAP, DDX49, COPE, GSK3A, TMEM258, FEN1, PSMB5, PES1, TM9SF4, ZNF688, TMED10,
SPHK2, RPL18, SACK1E, METTL3, TSSC4, KPTN, MICOS13, HSD11B1L, MARS1, ARHGAP9, WNK1, UBR2, KMT2B, SNX17, EIF2B4, RPGRIP1L, FTO, ZNF223, DVL2, CSTF2T, ZNF384, NCLN, GATB, HDAC8, ZMAT5,
UQCR10, FCSK, NCDN, KIAA0319L, HACD2, DEXI, CLEC16A, UBE3B, TIMM22, KBTBD6, CWC22, ZFYVE19, DNAJC17, UBQLN4, LAMTOR2, UBAC1, ING3, PDE6D, COPS7B, ZNF343, NELFA, PSMC5, FTSJ3, PEAK1, HMG20A,
PRRG2, NOSIP, TSC2, NTHL1, CCDC174, DSTYK, SYMPK, FOXA3, SLC35B4, STK25, NTAN1, TBL3, RNF151, SOX6, C11orf58, KBTBD7, WBP1, INO80B, RNASEH2C, TMEM59, SNX16, DPAGT1, C2CD2L, ZNF226, TTC33,
RALBP1, PEX14, DFFA, PHF13, ZNF56P, ISY1-RAB43, ISY1, ATG4C, WDR83OS, WDR83, MAN2B1, ZNF747, NMT1, DCAKD, SLC4A2, CDK5, NUDCD3, MTRF1, TIMM21, FBXO15, TMEM70, ELOC, SUGP1, MAU2, RAB1A,
AP2M1, COX7C, CPEB4, MED15, TOR1AIP2, TOR1AIP1, THRAP3, PLAA, IFT74, ZNF302, TTC13, C19orf53, RPS7, TPGS1, RPS14, ZNF605, TNFAIP1, IFT20, DYNC1I2, SCAF1, RRAS, BORCS7, RPS26, ZNF45, NEDD8-MDP1,
NEDD8, GMPR2, BUB3, TMEM208, FBXL9P, CCDC146, CAPN10, TULP2, NUCB1, ZFYVE28, CFAP99, C1orf174, JOSD2, ASPDH, ASXL1, SUFU, ACTR1A, CIAO3, RTTN, RPS27A, CLHC1, BOLA1, VTI1B, MAD2L1BP, GTPBP2,
TMEM109, SART3, ISCU, NOP16, HIGD2A, RIC8B, KATNB1, THAP4, ATG4B, CCDC150, NOP53, TIMM13, DHX33, LMAN2, TMEM43, CHCHD4, DYNC2I2, USP48, GOLGA3, ZNF337, USP31, CAND1, ZNF383, FASTKD1, ZNF235,
CTU1, CCP110, N4BP2L2, PPP2R5B, SIRT4, ZNF565, ZNF146, PPP1R13L, POLR1G, ZNF140, PRORP, PPP2R3C, ATG9B, ABCB8, ZNF112, FAM53C, CDC25C, PPP1R12C, SH3BP5L, ZNF181, PNPLA6, LY6G5B, GPANK1, CSNK2B, CA11,
SRRM2, RABAC1, SMUG1, RBBP5, ZNF408, ARHGAP1, SH2D6, CAPG, PIGU, DNAJA3, ZNF764, WDR97, MAF1, TRAF7, ZMAT2, PEX26, PABPC1, GFUS, IPO13, SLC17A7, PA2G4, ZNF749, RPS19, DARS2, CENPL,
ALG14, PRPSAP1, TFEB, TMEM127, CIAO1, REXO4, ADAMTS13, FAM168A, NDUFS2, ADAMTS4, SCRIB, ZNF227, NUP205, ZNF165, GALM, NUDT13, MAX, CEP97, GPKOW, BUB1B, PANK3, THAP1, SH2B1, KAT7, ZW10,
ZNF260, RPS3, SLC35A1, SFSWAP, C6orf47, FDPS, YPEL3, TBX6, ZNF554, ZNF614, FIS1, SKIC2, NELFE, DESI2, INTS1, NDUFB3, HYCC2, MORF4L1, TARBP2, MAP3K12, MGRN1, CNOT1, ZNF2, SNAPC3, CIMAP1D,
OSCAR, NDUFA3, MTMR9, NOP14, GRK4, TRAPPC3, UFSP2, CFAP96, THYN1, ACAD8, TMEM94, ZNF26, ZNF34, SERP1, RPL8, EIF2A, ZNF354B, SLC50A1, DPM3, ENOX2, NDUFS3, KBTBD4, RANGAP1, RPLP2, PIDD1,
TMEM245, DEDD, MED11, SNX1, CIAO2A, SLC35B1, GPAA1, EXOSC4, ZNF200, RACGAP1, UTP11, DPH2, ATP6V0B, LMTK3, IFT70A, RPS20, UQCRH, LRRC41, ZNF230, PPIL2, CEP128, HSP90B1, MRPS22, TXNDC9, EIF5B,
TRIM23, TRAPPC13, SHLD3, SLX1B, SLX1A, BOLA2B, BOLA2, EMSY, LUC7L, ZCWPW1, METTL26, MEPCE, COMMD9, TBC1D17, MTRNR2L8, AKT1S1, SEC11C, BOLA2-SMG1P6, CBARP, ATP5F1D, IPPK, ZNF32, HTRA2, EIF1AD, DQX1,
BANF1, RPS6KB2, NRDE2, PSMC3, TRMT10A, MTTP, CD2BP2, IMP4, VMA22, TMEM102, FGF11, FAM222A, CNPY2, PSMD11, PNISR, RAB29, NFKBIL1, ATP6V1G2, MED27, ZNF628, CHCHD6, RPL23A, RAB34, ZNF354A, ZNF529,
RPS23, ATP6AP1L, ZNHIT1, PLOD3, YJU2, PTDSS2, HSPH1, IFRD1, PEF1, ZNF79, PRKCSH, ODAD3, PSENEN, LIN37, TXNL4B, DHX38, ZNF350, BICD2, SART1, POLR2E, ZNF221, POLR3F, DZANK1, TRUB2, FBXL18,
COQ4, TSNAX, ZNF101, ATP13A1, CLN3, APOBR, AKIRIN2, METTL17, MED24, CXXC1, EIF3D, AP1G1, TNFRSF12A, THOC6, HCFC1R1, B3GALNT2, ZNF189, MRPL50, PROSER3, HSPB6, ZFP91, LPXN, IFT70B, SYNGR4, XPO6,
SASS6, MITF, ZNF224, BET1, SESN1, CEP57L1, EXOC4, CNIH4, AHCTF1, SLC39A13, UCK1, MEN1, TTBK1, STAU1, RPL27, TMEM160, CLP1, PCM1, NFXL1, ZNF420, WIZ, RBL2, RAB5C, SMPD3, TOMM22,
PRKCI, TTI2, ENDOV, THAP11, NUTF2, CENPT, ZNF850, ELP6, RPL12, LRSAM1, PEX12, REXO1, KIF20A, CCAR2, C8orf58, BRD8, RCAN1, SUPT7L, SLC4A1AP, NUDT5, CDC123, GINS3, TRABD, ZNF180, IZUMO1,
TRIP10, GPR108, GID4, ATPAF2, ZNF169, EXO1, ZNF785, TMEM186, PMM2, CARS1, ZNF527, ZNF524, FIZ1, MXI1, PLEKHA1, ZNF500, JRK, ZNF17, ZNF143, ZBTB17, WRNIP1, MYLK4, ZNF155, SERPINI1, PDCD10,
TRUB1, RPS13, CHCHD3, NSA2, GFM2, RPL37, RBM6, WBP2, RETSAT, TYW2, POGLUT2, BIVM, VAPA, SF3B6, FAM228B, CDCA8, AIRIM, RWDD1, RASIP1, SUPV3L1, CBLL1, LETM1, AHCY, USP35, PGM2L1,
KCTD21, CEP162, ZNF586, ZBTB45, DUS3L, NUP153, PSMB4, ZDHHC6, VTI1A, EIF2S2, SETD1A, PTMA, RFX1, UBXN8, DCP1A, VMA12, PSMB6, POLDIP2, ILF3, MAPKAPK5, CIC, LANCL2, DHX8, SNX27, PCNX3,
MAP3K11, SSBP1, TMEM88, NAA38, ICE1, CYB5D1, AP5S1, MRTO4, EMC1, RRM1, RPL29, STARD10, RAB30, SMN2, SMN1, ZNF436, OXSR1, ZNF547, TRAPPC2B, ZNF548, SLC25A53, SF3B2, GAL3ST3, DMAC1, ZC3H11A,
ZBED6, ZNF286A, QTRT2, CCDC191, POLR1B, TMEM33, USHBP1, BABAM1, DNAJB12, SETMAR, C12orf43, NUP107, C7orf25, RBM41, ETFDH, C4orf46, TRAK2, STRADB, PTBP1, COG3, CLPTM1L, RAD51AP1, FERRY3, TOR2A, GTF2I,
WDR87, SIPA1L3, ZCCHC8, TOR1A, SLC25A19, USE1, PREPL, CAMKMT, COA8, BAG5, DHX30, TSLIG2, RALGAPA2, ZSWIM8, CHCHD1, WDR24, ZNF776, TUFM, NAPEPLD, SAMD10, PRPF6, WDR12, CARF, FARSA, CALR,
DERL1, TSN, TMEM79, SMG5, WASF1, CDC40, SZRD1, SF3B5, LRRC47, PPIP5K2, GIN1, RPL34, ZNF331, DPM2, CSNK2A1, TEPSIN, SHPK, NDUFAF8, CTNS, ZBTB12, EHMT2, C2, FBXO48, APLF, TBP,
PSMB1, CWC25, SSR3, RNASEH2A, PRDX2, NR6A1, MUS81, CFL1, CREBL2, ZNF419, TRMT1L, SWT1, SEL1L, HEXIM2, MRPL19, ZSWIM9, LIG1, SPC25, YIPF2, TIMM29, STRIP1, CDK9, DCAF1, SDCCAG8, CEP170,
AP2B1, TBC1D14, MPDU1, LRWD1, LOC100996842, CD68, ALKBH4, ZNF446, UBL7, RPP40, RDH14, NDUFB2, ZNF417, CYCS, RPL18A, IPO7, MPC2, DCAF6, TIAL1, THOC3, PTCD3, POLR1A, CCDC77, ATP5PO, RPL6,
MRPL20, HEMK1, C3orf18, DNM1, CIZ1, NME1-NME2, NME1, DPH7, CNOT4, SNRPE, BROX, AIDA, VPS52, RPS18, FAM193A, PRPF4, CDC26, CACYBP, MRPS15, PCIF1, GRWD1, ZFYVE26, RAD51B, LTA4H, PSMC4,
SLC38A9, ZGPAT, WDR53, FBXO45, ARFRP1, PSMD3, MPI, TBC1D8B, LRPPRC, PPP6C, SNRNP35, NR1H2, HSPA9, ZNF774, GAPVD1, ZUP1, MAP3K10, TMEM150A, ZNF513, DGAT1, BOD1L1, ZNF37A, PHLPP1, HARBI1, ATG13,
TERF2, RPL7, RDH10, SLC5A6, SF3A3, ATRAID, EMILIN1, GBA1, TTC16, PTRH1, NME7, BLZF1, FTSJ1, ZNF862, MRPS23, DAXX, NDUFB5, MRPL47, OVCA2, ZNF460, ZNF668, ZNF646, LSG1, CACTIN, SENP1,
PFKM, SEC61B, ALG2, ZC3H10, RPL41, COPS7A, MBD1, SKP2, POLR2J3, LMBRD2, PSMD1, WRAP53, TP53, ZNF284, ZNF268, EVI5L, DYNC2LI1, GABPA, ATP5PF, TRIM16, NR3C1, PRR25, ZNF416, MEIOSIN, FBXO46,
ALKBH3, USF1, ZNF335, PRAF2, NEURL4, ERAL1, GGA1, UBAP2, EIF1B, VEZT, FGD6, AQR, SLC39A7, RXRB, HSD17B8, GPT2, SREK1IP1, CWC27, SSU72, KANSL1, SSR2, KMT2D, TTC31, CCDC142, ALG10B,
TOE1, SHLD1, MUTYH, TOGARAM1, KLHL28, DDX47, RAB8B, TSACC, CCT3, C16orf86, USP16, ZNF691, NUP214, EXD2, L3MBTL2, PCBP2, KCTD5, EIF3F, KHDC4, PCBP1, MORN4, ZBTB22, GGPS1, ARID4B, TOP3A,
TMEM69, SMCR8, GPBP1L1, VPS16, PCED1A, NDC80, METTL4, SLC38A7, HBP1, SNRPD3, GUCD1, CUEDC2, VAMP7, SPATA2, ACP6, MTBP, MRPL13, B4GALT7, UTP3, ZNF805, ESPL1, ZNF566, VIRMA, ZIK1, PPME1
